Organism: Drosophila melanogaster
Source: FlyEnrichr library KEGG 2019
Set type: genes taking part in a curated pathway

Genes (66):
- btz (barentsz)
- lwr (lesswright)
- CG7907 (uncharacterized protein)
- Rpp30 (RNaseP protein p30)
- pAbp (poly(A) binding protein)
- eIF3g2 (eukaryotic translation initiation factor 3 subunit g2)
- wmd (wing morphogenesis defect)
- thoc6 (thoc6)
- snRNA:U2:38ABa (small nuclear RNA U2 at 38AB a)
- Nup35 (Nucleoporin 35kDa)
- eIF5 (eukaryotic translation initiation factor 5)
- thoc7 (thoc7)
- Nup160 (Nucleoporin 160kD)
- Pym (Partner of Y14 and Mago)
- Nup205 (Nucleoporin 205kD)
- Pop4 (POP4 ribonuclease P/MRP subunit)
- nxf4 (nuclear export factor 4)
- eIF1A (eukaryotic translation initiation factor 1A)
- eIF3j (eukaryotic translation initiation factor 3 subunit j)
- eIF2Bepsilon (eukaryotic translation initiation factor 2B subunit epsilon)
- Aladin (aladin)
- CG12782 (uncharacterized protein)
- Nup58 (Nucleoporin 58kD)
- tacc (transforming acidic coiled-coil protein)
- Upf2 (Upf2)
- Rpp14a (Ribonuclease P/MRP subunit p14 a)
- Nup358 (Nucleoporin 358kD)
- snRNA:U6:96Ac (small nuclear RNA U6 at 96A c)
- Cbp80 (cap binding protein 80)
- Cyfip (Cytoplasmic FMR1 interacting protein)
- CG10459 (uncharacterized protein)
- Nup54 (Nucleoporin 54kD)
- Nup62 (Nucleoporin 62kD)
- mago (mago nashi)
- Nmd3 (Nonsense-mediated mRNA 3)
- Acn (Acinus)
- Nup98-96 (Nucleoporin 98-96kD)
- Nup188 (Nucleoporin 188kDa)
- eIF2Bgamma (eukaryotic translation initiation factor 2B subunit gamma)
- Hpr1 (Hpr1)
- Fmr1 (Fragile X messenger ribonucleoprotein 1)
- eIF3b (eukaryotic translation initiation factor 3 subunit b)
- Thor (thor)
- eIF2Bbeta (eukaryotic translation initiation factor 2B subunit beta)
- snRNA:U6:96Aa (small nuclear RNA U6 at 96A a)
- Upf1 (Upf1 RNA helicase)
- Nup107 (Nucleoporin 107kD)
- Ndc1 (Nuclear division cycle 1)
- snRNA:U6:96Ab (small nuclear RNA U6 at 96A b)
- Hel25E (Helicase at 25E)
- emb (embargoed)
- Nup133 (Nucleoporin 133kD)
- mbo (members only)
- Upf3 (Upf3)
- thoc5 (thoc5)
- Nup75 (Nucleoporin 75kD)
- Fs(2)Ket (Female sterile (2) Ketel)
- Nup44A (Nucleoporin at 44A)
- eIF3h (eukaryotic translation initiation factor 3 subunit h)
- eIF3c (eukaryotic translation initiation factor 3 subunit c)
- Pop1 (POP1 ribonuclease P/MRP subunit)
- eIF3g1 (eukaryotic translation initiation factor 3 subunit g1)
- eIF3e (eukaryotic translation initiation factor 3 subunit e)
- snRNA:U2:38ABb (small nuclear RNA U2 at 38AB b)
- eIF2Balpha (eukaryotic translation initiation factor 2B subunit alpha)
- eIF3i (eukaryotic translation initiation factor 3 subunit i)

Gene set: eIF1
